PD229079
Homo sapiens, Probes & Drugs

Targets (7):
- CYP1A2 (cytochrome P450 family 1 subfamily A member 2): biochemical pActivity 5.85
- CYP2C19 (cytochrome P450 family 2 subfamily C member 19): biochemical pActivity 6.0
- CYP2C9 (cytochrome P450 family 2 subfamily C member 9): biochemical pActivity 5.85
- CYP2D6 (cytochrome P450 family 2 subfamily D member 6 (gene/pseudogene)): biochemical pActivity 7.1
- CYP3A4 (cytochrome P450 family 3 subfamily A member 4): biochemical pActivity 4.95
- HTT (huntingtin): biochemical pActivity 4.95
- NPSR1 (neuropeptide S receptor 1): biochemical pActivity 5.0
